Organism: Homo sapiens
Source: ChEA3 tissue library, skin
Content: genes co-expressed with the factor in samples of this tissue

Co-expressed genes (300):
CCDC150, SAG, CA5A, RP5-1000K24.2, RP11-307A17.2, ZBTB8B, OLA1P2, C5AR2, ZNF556, ZNF713, FAM221A, PRR19, MORN3, FRRS1L, ZNF829, KIR3DX1, NPFFR1, ZNF383, FCAR, CATSPERG, MRPS17P1, BCL2L15, TSLIG3C, FAM9C, TCF23,
TMEM236, CTRC, AC073065.3, ZNF665, ATP1A4, ACBD7, PCBD2, SLC28A2, TMEM213, CHRNA7, HCAR1, ZNF774, PDE6A, GEMIN6, HAMP, RP11-586D19.1, ZNF793, FAM227A, SLC60A2, KLB, AP4S1, KIF6, PTGES3L, SLC26A8, PPP5D1P,
ZNF382, EYS, SPATA6L, NLRP12, CRX, ZNF674, CTD-2521M24.4, NIBAN3, IYD, PSPN, SMIM31, RP11-169L17.3, MEFV, PDZD7, ADGRD2, BCL2L14, FFAR4, MPLKIP, CYP1A2, CTCFL, MCF2L2, ZIK1P1, RP11-44F14.1, ZNF844, SSTR2,
OLA1P3, BEND2, NCMAP, OR51E2, LRRD1, CTC-281F24.3, SCIMP, SLC35E3, LYRM7, GALR1, RHBG, TERB1, ZKSCAN3, PTGR2, RP11-58E21.1, CHST6, TRIM58, MTFMT, SCN3B, DACT3, RASGRP3, TPTE2P2, ADAM29, CFAP92, POU5F1B,
ZFP14, PDE4C, CEACAM22P, LRRC74B, TRIM73, ZBTB25, GEMIN2, CDC20B, PKD1L2, COL28A1, TLR10, RP11-77H9.1, WDR31, UNC13C, SLC52A1, RP11-286N22.8, ZNF785, A1BG, RPS6KA5, LDHAL6CP, TMC2, MOBP, CLNK, TMEM78, PLEKHD1,
KCNA7, ABHD1, TTC16, SPC25, RIMS2, F2RL3, NUGGC, SPIB, SLC47A1, RP1-274L7.4, PTCHD1, CIBAR1P2, MYT1L, ACSM2B, ZNF554, STRC, LIPT1, ZNF169, LINC02898, TOGARAM2, ZNF431, GFI1B, NKAP, HDIP1, CTB-134H23.3,
USHBP1, DIRAS2, GLIPR1L2, HMGB1P8, CACNG8, C2orf81, ZNF891, CCDC198, GPR82, RP11-153M7.3, ZNF345, TRPM8, RP11-153I24.5, TMEM266, LRTOMT, FBXL18, AP006285.1, AP006285.2, LRRC57, IL12RB1, VSIG1, AC110926.4, ZNF716, ST18, ART4,
SCAI, YWHAQP5, SNX29P2, ASB18, AK7, GABPB2, ANKRD62, GRM6, SEC14L4, PABIR3, ZNF154, PCDHA4, ABCC13, LILRA6, CFAP74, NMNAT1, ABHD18, ADH4, ZNF681, CD300LG, DGKB, POLN, SV2C, ZNF599, IZUMO2,
MSANTD1, UPB1, SULT2A1, C2orf92, RP11-15G8.1, RNF125, EXOSC6, AC156455.2, HTRA4, KCNG4, RP11-111M22.2, ZNF835, RP11-402K9.1, DHODH, TAS2R4, SPMIP5, CATIP, PNLIPRP1, LGSN, AKAP5, CRPPA, PCDHGA8, TMEM116, ZNF19, ZBTB8A,
LY9, SYT5, WBP2NL, AC016712.1, SRARP, CATSPERB, SEPTIN14, RGR, CAPS, RP11-809N15.3, RP11-266L9.1, PSMG4, SLC19A3, ZNF101, FAM186A, FAM74A4, WHAMM, NR5A2, RP4-701O16.5, SLC11A1, WNT9B, TMPRSS11BNL, SLC36A2, CNKSR3, GMEB1,
OPRD1, SLC71A3P, AC009967.3, CCDC62, TECRL, KCTD19, RP5-961K14.2, AGXT, TLCD2, SPIRE2, ABCB9, CDH7, WDR17, RP11-1016B18.1, PDCD6IPP2, EFCAB12, ZNF506, FBXO24, RP3-449O17.1, TMEM105, ZNF620, RP11-346I3.2, MAST1, MANSC1, NPAP1,
RP11-124D2.7, CYP3A43, AGBL4, KCNV1, RORB, CCDC144CP, ODF2L, SLC25A16, DNAJC5B, SLC13A5, KLF2P4, ZC3H8, C4orf36, NIM1K, XKR9, PRR27, YAF2, CMB9-22P13.1, CHRNB4, DMAC2L, IZUMO1, ARL11, MYCBPAP, RYR3, RBM22P2

Transcription factor: ZNF726 (zinc finger protein 726)
